# RTG1 (Rtg1p)

Organism: Saccharomyces cerevisiae
Source: TFLink, small-scale evidence

Targets (38):
- ACO1 (aconitate hydratase ACO1): array technology/partial DNA sequence identification by hybridization,northern blot,reverse transcription pcr,western blot [Yeastract]; PMID 10490611, 11179416, 17698960, 21841001, 24170807, 15692048 and 1 more
- ADY2 (Ady2p): western blot [Yeastract]; PMID 26992228, 24170807
- ARO9 (aromatic-amino-acid:2-oxoglutarate transaminase): Identification by mass spectrometry [Yeastract]; PMID 23388641, 24170807
- ATO2 (putative ammonium permease ATO2): western blot [Yeastract]; PMID 26992228, 24170807
- ATO3 (putative ammonium permease ATO3): tag visualisation by enzyme assay [Yeastract]; PMID 12966084, 24170807
- CIT1 (citrate (Si)-synthase CIT1): array technology/partial DNA sequence identification by hybridization,electrophoretic mobility shift assay,northern blot,reverse transcription pcr,tag visualisation by enzyme assay [Yeastract]; PMID 10490611, 11179416, 19720830, 26787838, 24170807
- CIT2 (citrate (Si)-synthase CIT2): array technology/partial DNA sequence identification by hybridization,chromatin immunoprecipitation assay,electrophoretic mobility shift assay,northern blot,quantitative reverse transcription pcr,reverse transcription pcr,tag visualisation by enzyme assay,western blot [Yeastract]; PMID 10490611, 9032238, 11179416, 22956768, 8422683, 20162531 and 5 more
- COQ5 (2-hexaprenyl-6-methoxy-1,4-benzoquinone methyltransferase): northern blot,tag visualisation by enzyme assay [Yeastract]; PMID 12393187, 24170807
- COR1 (ubiquinol--cytochrome-c reductase subunit COR1): reverse transcription pcr [Yeastract]; PMID 26787838, 24170807
- COX1 (cytochrome c oxidase subunit 1): reverse transcription pcr [Yeastract]; PMID 26787838, 24170807
- COX2 (cytochrome c oxidase subunit 2): reverse transcription pcr [Yeastract]; PMID 26787838, 24170807
- COX3 (cytochrome c oxidase subunit 3): reverse transcription pcr [Yeastract]; PMID 26787838, 24170807
- COX6 (cytochrome c oxidase subunit VI): northern blot [Yeastract]; PMID 19720830, 24170807
- CYT1 (ubiquinol--cytochrome-c reductase catalytic subunit CYT1): reverse transcription pcr [Yeastract]; PMID 26787838, 24170807
- DAL80 (Dal80p): array technology/partial DNA sequence identification by hybridization,tag visualisation by fluorescence [Yeastract]; PMID 20385592, 24170807, 19521502
- DIP5 (dicarboxylic amino acid permease): northern blot [Yeastract]; PMID 12966084, 24170807
- DLD3 (D-lactate dehydrogenase): chromatin immunoprecipitation assay,electrophoretic mobility shift assay [Yeastract]; PMID 24170807, 22956768, 10509019
- FLO11 (Flo11p): Identification by mass spectrometry,northern blot [Yeastract]; PMID 25009170, 23388641, 24170807
- FUS1 (Fus1p): tag visualisation by enzyme assay [Yeastract]; PMID 24170807, 20333241
- HAP4 (transcription factor HAP4): reverse transcription pcr [Yeastract]; PMID 26787838, 24170807
- HXT2 (hexose transporter HXT2): tag visualisation by enzyme assay [Yeastract]; PMID 24170807, 8816466
- HXT4 (hexose transporter HXT4): tag visualisation by enzyme assay [Yeastract]; PMID 24170807, 8816466
- IDH1 (isocitrate dehydrogenase (NAD(+)) IDH1): northern blot,reverse transcription pcr,western blot [Yeastract]; PMID 10490611, 26787838, 24170807, 21841001
- IDH2 (isocitrate dehydrogenase (NAD(+)) IDH2): array technology/partial DNA sequence identification by hybridization,northern blot,western blot [Yeastract]; PMID 11179416, 10490611, 24170807, 21841001
- INO1 (inositol-3-phosphate synthase INO1): tag visualisation by enzyme assay [Yeastract]; PMID 20935143, 24170807
- LSC1 (succinate--CoA ligase (GDP-forming) subunit alpha): reverse transcription pcr [Yeastract]; PMID 26787838, 24170807
- MTF1 (RNA polymerase specificity factor): chromatin immunoprecipitation array,reverse transcription pcr [Yeastract]; PMID 15343339, 26787838, 24170807
- PDR3 (drug-responsive transcription factor PDR3): tag visualisation by enzyme assay [Yeastract]; PMID 10980204, 24170807
- PDR5 (ATP-binding cassette multidrug transporter PDR5): tag visualisation by enzyme assay [Yeastract]; PMID 10980204, 24170807
- PEX11 (Pex11p): northern blot [Yeastract]; PMID 7629125, 24170807
- PEX3 (Pex3p): reverse transcription pcr [Yeastract]; PMID 28321934, 24170807
- PYC1 (pyruvate carboxylase 1): electrophoretic mobility shift assay,northern blot [Yeastract]; PMID 22956768, 9682484, 24170807
- QCR7 (ubiquinol--cytochrome-c reductase subunit 7): reverse transcription pcr [Yeastract]; PMID 26787838, 24170807
- RPO41 (DNA-directed RNA polymerase): reverse transcription pcr [Yeastract]; PMID 26787838, 24170807
- RTG1 (Rtg1p): array technology/partial DNA sequence identification by hybridization,reverse transcription pcr [Yeastract]; PMID 20385592, 26787838, 24170807
- RTG3 (Rtg3p): tag visualisation by enzyme assay [Yeastract]; PMID 20162531, 24170807
- SDH2 (succinate dehydrogenase iron-sulfur protein subunit SDH2): northern blot [Yeastract]; PMID 19720830, 24170807
- SKS1 (putative serine/threonine protein kinase SKS1): reverse transcription pcr [Yeastract]; PMID 24603354, 24170807
